Gene set: mitochondrial derivative
Species: Homo sapiens
Database: Harmonizome dataset COMPARTMENTS Text-mining Protein Localization Evidence Scores
Description: The major and minor mitochondrial derivatives are the mitochondria of the sperm tail and derive by the unfolding of the Nebenkern during flagellum elongation. (Gene Ontology, GO_0016007)
Set type: cellular component
Association: protein-cellular component associations from automated text-mining of biomedical literature
Measurement: association by text-mining

Genes (8):
TAF6, SLC25A37, EIF4G2, EIF4G1, ACP3, CALM3, CALM2, CALM1
